CORTICOSTERONE CTD 00005708
Homo sapiens, Enrichr library DSigDB

Set type: genes related to a drug: targets, kinase assay hits, perturbation signatures and literature links
Resource: http://tanlab.ucdenver.edu/DSigDB/DSigDBv1.0/

Genes (15):
ABCG2, AR, CYP11B1, CYP11B2, CYP3A4, EIF4H, IL1B, NCOA1, NFE2L2, NR1I2, NR3C1, NR3C2, SLC1A2, SLC22A11, SLC22A3
